Disease: Autosomal recessive myogenic arthrogryposis multiplex congenita
Species: Homo sapiens
Database: Orphanet rare diseases and associated genes
Description: Autosomal recessive myogenic arthrogryposis multiplex congenita is a rare inherited neuromuscular disease characterized by prenatal presentation (usually in the second trimester) of reduced fetal movements and abnormal positioning resulting in joint abnormalities that may involve both lower and upper extremities and is usually symmetric, severe hypotonia at birth with bilateral club foot, motor development delay, mild facial weakness without opthalmoplegia, absent deep tendon reflexes, normal motor and sensory nerve conduction velocities, no cerebellar or pyramidal involvement, and progressive disease course with loss of ambulation after the first decade of life.
Identifier: ORPHA:319332
Parent terms: is a Arthrogryposis multiplex congenita; is a Congenital muscular dystrophy

Associated genes (1):
- SYNE1 (spectrin repeat containing nuclear envelope protein 1): disease-causing germline mutation(s), PMID:19542096
